Nr1d1 (nuclear receptor subfamily 1, group D, member 1)
Mus musculus, TransmiR v3, ChIP-seq

Level 1: binding at a predicted promoter (144):
- mmu-mir-1945
- mmu-mir-802
- mmu-mir-12197
- mmu-mir-6934
- mmu-mir-6546
- mmu-mir-874
- mmu-mir-1948
- mmu-mir-695
- mmu-mir-3073b
- mmu-mir-1933
- mmu-mir-3108
- mmu-mir-8112
- mmu-mir-5104b
- mmu-mir-5106
- mmu-mir-1931
- mmu-mir-192
- mmu-mir-145a
- mmu-mir-5627
- mmu-mir-24-1
- mmu-mir-143
- mmu-mir-1934
- mmu-mir-3064
- mmu-mir-3089
- mmu-mir-6981
- mmu-mir-497a
- mmu-mir-7023
- mmu-mir-7240
- mmu-mir-1968
- mmu-mir-8096
- mmu-mir-3057
- mmu-mir-6937
- mmu-mir-146b
- mmu-mir-670
- mmu-mir-7578
- mmu-mir-7047
- mmu-mir-7677
- mmu-mir-7671
- mmu-mir-1962
- mmu-mir-6995
- mmu-mir-7684
- mmu-mir-7078
- mmu-mir-7664
- mmu-mir-338
- mmu-mir-6392
- mmu-mir-9768
- mmu-mir-203b
- mmu-mir-7212
- mmu-mir-6980
- mmu-mir-8120
- mmu-mir-12185
- mmu-mir-28a
- mmu-mir-12192
- mmu-mir-3076
- mmu-mir-6349
- mmu-mir-3968
- mmu-mir-12193
- mmu-mir-7085
- mmu-mir-3109
- mmu-mir-29c
- mmu-mir-688
- mmu-mir-129-2
- mmu-mir-21c
- mmu-mir-12201
- mmu-mir-497b
- mmu-mir-6982
- mmu-mir-6353
- mmu-mir-7678
- mmu-mir-3062
- mmu-mir-211
- mmu-mir-6930
- mmu-mir-103-1
- mmu-mir-5620
- mmu-let-7g
- mmu-mir-3098
- mmu-mir-483
- mmu-mir-5112
- mmu-mir-12186
- mmu-mir-23b
- mmu-mir-5135
- mmu-mir-7011
- mmu-mir-12196
- mmu-mir-6372
- mmu-mir-3065
- mmu-mir-195a
- mmu-mir-6947
- mmu-mir-8099-1
- mmu-mir-6394
- mmu-mir-708
- mmu-mir-6366
- mmu-mir-7012
- mmu-mir-6374
- mmu-mir-30c-1
- mmu-mir-1956
- mmu-mir-12180
- mmu-mir-1901
- mmu-mir-7235
- mmu-mir-6999
- mmu-mir-7220
- mmu-mir-6347
- mmu-mir-12182
- mmu-mir-203
- mmu-mir-12188
- mmu-mir-8102
- mmu-mir-1893
- mmu-mir-5129
- mmu-mir-365-2
- mmu-mir-12191
- mmu-mir-194-2
- mmu-mir-1970c
- mmu-mir-7077
- mmu-mir-3084-2
- mmu-mir-7058
- mmu-mir-6236
- mmu-mir-6996
- mmu-mir-1942
- mmu-mir-3075
- mmu-mir-5136
- mmu-mir-702
- mmu-let-7c-2
- mmu-mir-6926
- mmu-mir-1970b
- mmu-mir-6397
- mmu-mir-3083b
- mmu-mir-6988
- mmu-let-7b
- mmu-mir-139
- mmu-mir-8115
- mmu-mir-29b-2
- mmu-mir-6415
- mmu-mir-1946b
- mmu-mir-194-1
- mmu-mir-466i
- mmu-mir-7072
- mmu-mir-3473c
- mmu-mir-5624
- mmu-mir-30e
- mmu-mir-27b
- mmu-mir-6918
- mmu-mir-1191a
- mmu-mir-8111
- mmu-mir-138-2
- mmu-mir-101c
- mmu-mir-484
- mmu-mir-215

Level 2: binding at a promoter supported by high-throughput data (269):
mmu-mir-103-2, mmu-mir-6990, mmu-mir-7065, mmu-mir-500, mmu-mir-709, mmu-mir-18a, mmu-mir-6938, mmu-mir-744, mmu-mir-3103, mmu-mir-6902, mmu-mir-26a-2, mmu-mir-5098, mmu-mir-7674, mmu-mir-1903, mmu-let-7d, mmu-mir-5124a, mmu-mir-5616, mmu-mir-3069, mmu-mir-704, mmu-mir-6951, mmu-mir-6958, mmu-mir-92a-1, mmu-mir-5622, mmu-mir-7041, mmu-mir-6972,
mmu-mir-375, mmu-mir-6992, mmu-mir-6986, mmu-mir-191, mmu-mir-5100, mmu-mir-7028, mmu-mir-5623, mmu-mir-7650, mmu-mir-6954, mmu-mir-6952, mmu-mir-6407, mmu-mir-7054, mmu-mir-5122, mmu-mir-693, mmu-mir-7035, mmu-mir-7661, mmu-mir-30d, mmu-mir-3569, mmu-mir-6940, mmu-mir-1958, mmu-mir-5046, mmu-mir-7049, mmu-mir-7061, mmu-mir-6925, mmu-mir-7063,
mmu-mir-6965, mmu-mir-7a-1, mmu-mir-130b, mmu-mir-16-1, mmu-mir-7042, mmu-mir-20a, mmu-mir-6946, mmu-mir-5133, mmu-mir-8093, mmu-mir-6998, mmu-mir-7088, mmu-mir-3113, mmu-mir-1892, mmu-mir-7068, mmu-mir-7669, mmu-mir-3960, mmu-mir-362, mmu-mir-1291, mmu-mir-7038, mmu-mir-345, mmu-mir-7067, mmu-mir-19a, mmu-mir-7090, mmu-mir-106b, mmu-mir-6929,
mmu-mir-7119, mmu-mir-3066, mmu-mir-6970, mmu-mir-7663, mmu-mir-5125, mmu-mir-3084-1, mmu-mir-1894, mmu-mir-6943, mmu-mir-6345, mmu-mir-7019, mmu-mir-148b, mmu-mir-6968, mmu-mir-3101, mmu-mir-107, mmu-mir-7002, mmu-mir-6905, mmu-mir-1967, mmu-mir-7045, mmu-mir-6403, mmu-mir-5621, mmu-mir-185, mmu-mir-7089, mmu-mir-697, mmu-mir-6984, mmu-mir-5116,
mmu-mir-101b, mmu-mir-151, mmu-mir-5121, mmu-mir-1938, mmu-mir-761, mmu-mir-3618, mmu-mir-7073, mmu-mir-1192, mmu-mir-15a, mmu-mir-7039, mmu-mir-7116, mmu-mir-210, mmu-mir-188, mmu-mir-3473e, mmu-mir-7031, mmu-mir-701, mmu-mir-26b, mmu-mir-6931, mmu-mir-7219, mmu-mir-7046, mmu-mir-7081, mmu-mir-7016, mmu-mir-98, mmu-mir-7059, mmu-mir-707,
mmu-mir-6921, mmu-mir-17, mmu-mir-7036b, mmu-mir-6960, mmu-mir-7021, mmu-mir-3067, mmu-mir-6908, mmu-mir-8101, mmu-mir-1b, mmu-mir-1929, mmu-mir-5113, mmu-mir-6911, mmu-mir-6967-1, mmu-mir-343, mmu-let-7f-1, mmu-mir-6985, mmu-mir-1306, mmu-mir-7665, mmu-mir-5123, mmu-mir-7034, mmu-mir-877, mmu-mir-331, mmu-mir-8107, mmu-mir-6987, mmu-mir-6922,
mmu-mir-6979, mmu-mir-1949, mmu-mir-7024, mmu-mir-1249, mmu-mir-692-1, mmu-mir-301a, mmu-mir-7236, mmu-mir-3473g, mmu-mir-6899, mmu-mir-5618, mmu-mir-3058, mmu-mir-19b-1, mmu-mir-3112, mmu-mir-6977, mmu-mir-546, mmu-mir-340, mmu-mir-1981, mmu-mir-3572, mmu-mir-122, mmu-mir-3077, mmu-let-7a-1, mmu-mir-22, mmu-mir-128-1, mmu-mir-7084, mmu-mir-7015,
mmu-mir-7115, mmu-mir-6900, mmu-mir-7060, mmu-mir-7648, mmu-mir-9769, mmu-mir-6904, mmu-mir-320, mmu-mir-7238, mmu-mir-7003, mmu-mir-7075, mmu-mir-6962, mmu-mir-101a, mmu-mir-93, mmu-mir-33, mmu-mir-7020, mmu-mir-6916, mmu-mir-7037, mmu-mir-664, mmu-mir-7051, mmu-mir-3061, mmu-mir-7667, mmu-mir-7064, mmu-mir-6971, mmu-mir-1839, mmu-mir-6928,
mmu-mir-324, mmu-mir-6976, mmu-mir-6418, mmu-mir-719, mmu-mir-1982, mmu-mir-30c-2, mmu-mir-7655, mmu-mir-6956, mmu-mir-7017, mmu-mir-3473d, mmu-mir-6913, mmu-mir-7009, mmu-mir-8098, mmu-mir-5104, mmu-mir-1927, mmu-mir-6371, mmu-mir-6541, mmu-mir-8097, mmu-mir-5617, mmu-mir-8106, mmu-let-7f-2, mmu-mir-7026, mmu-mir-5619, mmu-mir-7682, mmu-mir-339,
mmu-mir-6769b, mmu-mir-425, mmu-mir-7053, mmu-mir-7670, mmu-mir-6959, mmu-mir-30a, mmu-mir-6907, mmu-mir-6978, mmu-mir-6897, mmu-mir-6966, mmu-mir-2861, mmu-mir-7082, mmu-mir-219b, mmu-mir-7001, mmu-mir-7052, mmu-mir-501, mmu-mir-1190, mmu-mir-7652, mmu-mir-7048, mmu-mir-3091, mmu-mir-3094, mmu-mir-532, mmu-mir-6967-2, mmu-mir-207, mmu-mir-3474,
mmu-mir-25, mmu-mir-3104, mmu-mir-301b, mmu-mir-8118, mmu-mir-5134, mmu-mir-677, mmu-mir-8114, mmu-mir-7092, mmu-mir-8094, mmu-mir-2139, mmu-mir-126a, mmu-mir-6975, mmu-mir-3535, mmu-mir-6997, mmu-mir-6910, mmu-mir-148a, mmu-mir-491, mmu-mir-7071, mmu-mir-7675
